RAI2 (Homo sapiens): relations recorded in curated interaction databases

RAI2 interacts with APP (BioGRID) [PMID 21832049]; APPL2 (IntAct/BioGRID) [PMID 25814554]; ATXN1 (IntAct/BioGRID) [PMID 23275563]; CRYGS (BioGRID) [PMID 33961781]; CTBP1 (IntAct/BioGRID) [PMID 24722188, 35016035]; CTBP2 (IntAct/BioGRID/HPRD) [PMID 16189514, 25416956]; DOK5 (IntAct/BioGRID) [PMID 25814554]; DR1 (IntAct) [PMID 32814053]; FHIP1B (IntAct) [PMID 34882091]; FHL2 (IntAct/BioGRID) [PMID 25416956, 31515488, 32296183]; FXR2 (IntAct/BioGRID) [PMID 21653829]; GTF3C3 (IntAct) [PMID 32814053]; HNF4A (BIND) [PMID 14988562]; HSPB1 (IntAct) [PMID 32814053]; KIF1B (IntAct) [PMID 32814053]; KLF15 (IntAct/BioGRID) [PMID 35016035, 35140242]; NEFL (IntAct) [PMID 32814053]; PRPS1 (IntAct) [PMID 32814053]; RNF11 (IntAct) [PMID 32814053]; RNF114 (BioGRID) [PMID 33961781]; SGTB (IntAct/BioGRID/HPRD) [PMID 16189514, 25416956, 29892012]; SLC2A9 (BioGRID) [PMID 33961781]; SOX6 (IntAct/BioGRID) [PMID 35140242]; TRIM55 (IntAct/BioGRID) [PMID 31391242]; TRIM63 (IntAct/BioGRID) [PMID 31391242].
RAI2 interacts with UBQLN1 (IntAct/BioGRID) [PMID 32296183]; UBQLN4 (IntAct/BioGRID/HPRD) [PMID 16713569]; WFS1 (IntAct) [PMID 32814053].